protein catabolic process, modulating synaptic transmission
Danio rerio, Gene Ontology annotations

Any protein degradation process, occurring at a presynapse, that regulates synaptic transmission.

Identifier: GO:0099546
Parent terms: is a protein catabolic process at synapse
Regulates: regulates chemical synaptic transmission
Aspect: biological process
Evidence codes: IBA biological aspect of ancestor

Genes annotated directly (1):
- rnf216 (ring finger protein 216): involved in, IBA
